# Pulmonary Fibrosis

Organism: Homo sapiens
Source: Harmonizome dataset HuGE Navigator Gene-Phenotype Associations
Set type: phenotype
Association: gene-phenotype associations by automated GWAS curation
Measurement: genetic association by text-mining

Genes (57):
LTA, TIMP3, TP53, HLA-DRB1, BLMH, IL1R1, IL4, IL1B, TERT, EPHX1, TERC, NOD2, TNFRSF1B, CTLA4, ICAM1, MTHFR, MMP2, IFNG, HLA-DQB1, ABCA3, NAT2, SFTPC, CR1, ACE, STAT4,
IL12A, IL1A, MECP2, LMNA, IL2, IL1RN, GREM1, VEGFA, TGFB2, CD226, IRAK1, GSTT1, HLA-C, GSTM1, SFTPD, IRF5, SPARC, IL6, TGFB1, HLA-DPB1, HLA-B, HLA-A, SFTPB, TGFB3, MUC5B,
TNF, IL10, GSTM3, GSTP1, NLRP1, PTGS2, HRAS
